Gastrophysa atrocyanea: curated Gene Ontology annotations
Source: UniProt-GOA
Evidence codes: IDA direct assay; TAS traceable author statement

calcium channel inhibitor activity (molecular function, GO:0019855)
- Q8T0W8 (Diapause-specific peptide): enables, IDA PMID:14706547

extracellular region (cellular component, GO:0005576)
- Q8T0W8: located in, TAS PMID:14706547

antifungal humoral response (biological process, GO:0019732)
- Q8T0W8: involved in, IDA PMID:14706547
